# CDK2 (cyclin dependent kinase 2) (part 2 of 2)

Organism: Homo sapiens
Source: KEA3, prePPI library
Content: binding partners predicted by PrePPI

Interacting proteins, continued:
ARHGEF33, PTBP3, KDR, CCNI2, RAP1GAP2, EMC1, PILRB, KCTD16, TUBB4B, HASPIN, ELAVL2, BRSK1, TXNL4B, SUMO3, PRKDC, HNRNPA2B1, TRAPPC2L, RNGTT, DEDD2, H2AZ2, OGFOD1, UBE2I, ELP2, CDK9, TRA2A,
RPS5, ERH, MYBL1, DUX1, ANKRD13B, IGHV4-34, MAP3K2, DNAJC17, AFG2A, KCNK2, GAS7, AGAP7P, CBFA2T2, HOXA13, NRP1, ARL4D, VAC14, CREB3L1, ANKRD9, KATNB1, LRPAP1, FKBP1A, NFKBIZ, PSMB4, BCDIN3D,
FN3KRP, RPL19, CDC23, CDKL1, CCDC88A, PPIE, KCNF1, REPIN1, POU2F3, TRAPPC6A, DISP3, GNA13, MED15, PCBP3, SLK, H2AZ1, TWNK, BAG5, ARF6, ALS2, HMGA1, CSTF3, RDM1, AMHR2, IWS1,
NSDHL, PBK, DDX41, CPLANE2, ERCC3, DDX17, PTBP1, ENO1, EPB41L5, PSIP1, RFWD3, POLQ, APBB2, PCBP2, DLX3, PLCG2, GFPT2, GAS2L2, ACVR1B, PSEN1, CYLD, UBE2N, PDX1, NEDD4L, FSD2,
PLCE1, CLNS1A, ZWILCH, PAK6, VEGFC, KCND1, MRPS10, FEN1, RPS12, GTF2H2, POMK, MRPL44, MAP3K1, RRAD, SCN2B, DPYSL3, SGTA, RRM2, CNBP, ADNP2, EEF1B2, EDC3, HGS, PELO, CSTF2T,
DCUN1D3, RPL23, PFAS, SMN1, KAT7, TPM4, TAF9, SMC5, NACA2, HSPD1, RWDD4, HDAC10, PSME2, AKAP13, SLC30A6, GPT, HOXC9, RPLP2, U2SURP, RIPK1, RAX2, COPS6, NSD1, TPRKB, STK33,
ANXA3, POLA2, HSF1, CNOT9, HCRTR2, HSP90B1, RPRD1B, WDR11, NSMAF, POLM, CARHSP1, SEPTIN3, ILRUN, RAB32, WDFY2, EIF5A2, MAP3K4, HOXA3, VAV3, DRD3, H1-3, E2F2, ARHGEF9, TNS1, HRH2,
NUDCD2, ANAPC4, CCNT2, ROBO1, FLNA, MKI67, MLH1, CCNB2, TOR1A, NOTCH1, MAPK8IP3, RNF6, CUL7, CARNMT1, NPM1, SUMO1, FLII, LDHB, RAB1C, GFM2, RBBP7, ASB5, ORC6, NAA40, PDIA3,
RECQL, MAPT, SNRPD1, MARK2, ABCC8, TMOD1, ZGRF1, PAK3, NR1H3, VCP, SPC24, MTPN, OTP, PAN2, SMC3, RAB1A, STKLD1, FAR1, DAPK1, MAPRE3, CLK3, EML4, YWHAG, NFKB1, LSM11,
RAC2, MXD3, KCTD10, ZBTB17, ILF2, GRPEL2, MPZL3, TIGD4, FKBP5, CIAO1, RBL2, AIF1, MIS18BP1, ERN1, ELP1, ITK, ATP6V0A1, HNRNPA1, RAB11B, MSH6, RPL35, ZDHHC17, GNB4, STK16, RPS24,
RHOBTB2, DCAF12, DICER1, NUDT22, NUP85, BLM, LTBP4, ACTG1, CEBPG, VIPR1, SMC1A, KCNU1, CDK5R1, MNDA, HNRNPM, ARF4, MAST3, TIPIN, WDR5B, CCNJ, CTTN, PRAMEF10, MOB1A, RNF185, ZNF24,
HAUS8, ADAM17, MRPL43, PHLDB2, ZRSR2, GABPB1, CWF19L1, POLR2J2, PITPNC1, AURKA, CORO1C, DHX37, RABL2B, CDK12, TOP2A, RAB40A, ERF, UBAC1, RPS6KA2, TIMELESS, MAP4K2, QTMAN, TGIF2, MCM8, BRPF1,
CDC37, SEH1L, LIG3, RPS7, CHRNA9, RPS3A, ESPNL, RAB1B, NKX2-8, EED, HMX1, PPP2CA, TONSL, AGTR1, ITGA2, MARCKSL1, PPIB, APC, LRR1, LBR, TAF2, MBD1, SIRT3, KCNV2, ABL1,
SHMT2, GUCY2D, MAP2K7, SNX17, SRSF7, VDAC1, ADAM22, IGHV1-2, YBEY, MS4A3, PLD1, BRWD1, ABLIM1, TAF7, CRX, RNPS1, GINS4, NEDD1, GARNL3, IKBKB, CYTH4, PNP, OGG1, LCORL, MST1R,
PPM1A, RBMY1F, PRKAB2, SGSM3, RAD9A, UBTD2, HIRA, SMARCAL1, TRIB3, KLHDC3, SF3B6, MATR3, ODC1, VKORC1L1, GNAI2, PPM1D, SET, PROK1, OGT, TLK1, STX16, AXL, FASTKD4, NOBOX, H1-5,
CLIP1, RRM1, KCNK16, GALNT2, MFN2, AIF1L, ACVR2A, COA7, DDX42, FEM1A, ITPR3, RAD54B, H4C16, SVIL, DNTT, KIF15, NUP107, ATP6V1E2, PAICS, SKAP2, PAFAH1B2, OAT, KPNB1, DCAF10, RNF25,
OTX2, H3C1, OTX1, YEATS4, PTHLH, RUVBL1, AHSA1, FSCN1, PRKD1, CORO1A, RALGAPA2, CDKN2D, NUAK2, SENP1, RAD18, MTSS2, PAFAH1B3, KCNK13, STMN1, RAB33A, TBL1XR1, SIPA1L3, TES, SIPA1L2, MCOLN2,
CLK1, USP2, KCNG2, FKBP15, CENPF, RERE, OBSCN, STK17A, NVL, ANKRD28, PRKG1, KCTD4, COPS5, SFN, SCRIB, ELF2, CCNA2, PAXIP1, KIRREL1, RPL36AL, INPPL1, GFPT1, DIPK1C, DLX1, IGF1R,
LARP4, LYAR, RAC1, DRC5, ARGFX, ERI1, CCNB1, CIZ1, CRK, CTCF, IRF2, RPS14, RGS14, ITPKB, UHMK1, POLR1H, KCNB2, NAB1, PRDX2, STK36, DUSP10, HOXB6, PIP4K2C, SETD5, TRIM46,
LRRC41, RPL10L, NISCH, CSNK1G3, PSKH2, SEC16A, PPP2R2B, TCEA3, CD74, SH3GLB2, BAZ1A, ARMC8, BAZ2A, INPP5B, PPP1R13B, TARS1, TMX2, ALX3, BUD13, UTP15, TNPO1, DDB1, CSNK2B, SPAG5, SMCHD1,
GRPEL1, S1PR2, UBC, LATS2, SCN4A, VTI1A, DCDC2B, DAD1, SKP2, PSMC5, MAP3K7, NOLC1, PKNOX1, ARHGDIG, NEK6, ATF1, DSTN, SF3B3, TNRC6A, DNAJC2, CETN3, GLG1, HNRNPK, ESYT1, GNL3L,
COQ6, ILF3, SPSB4, MRPL49, CDC20, LRATD2, SERPINH1, DDX56, SRRM2, KIN, ACTN1, PDGFB, XRCC3, SRSF3, MTRFR, RPS6KC1, GOLGA4, LEO1, RAB2B, MFSD12, KLHDC7A, TAF12, ARHGEF12, MASTL, RPS2,
GAS2L3, RHOBTB1, CYB5R3, DYRK3, MAP3K20, UBA2, XPA, P3H1, RPF2, WRN, BMPR2, PREX2, DNM2, MRM3, ARL6, GAPDH, MT1E, MAP3K5, HSH2D, TUFM, WDR77, SRPK1, UBE2E1, TPM3, AIDA,
PIGA, ASNS, ATP1A1, MANEA, SP100, VPS35, MCF2, COQ8B, SNUPN, CHD8, MCRS1, LARS1, GPANK1, XRCC1, HSPA5, KLF5, ASB8, PPP1CA, CSNK2A3, CILK1, OXSR1, ABTB1, NSUN2, DCLK2, UBB,
GEN1, TGIF2LY, TTK, GJD4, ARHGAP26, U2AF2, ARFGAP1, RPL15, HOMER1, HSP90AA1, OIP5, GCH1, ZNF280B, CD40, RBM25, WSB1, FARSB, MPPED1, CWC27, HINFP, RPP14, KIF23, PDK1, RPS20, BARHL1,
NPDC1, SEPTIN11, PTK2, AK7, PPP2R2D, NCBP2, RUNDC1, ATP6V1A, GSTA2, MAPK4, SNRPD3, TFAP4, AP1S1, CAMP, PPIL2, SMYD5, THAP4, EPB41L4A, KSR1, GNB2, DNMBP, PSMC4, INSRR, MAPK14, SMU1,
MAP2K4, CNOT6L, THUMPD3, PSMD1, PDGFC, NEK9, LCP1, DENND6B, RAD1, CUTC, PKM, HACD3, UBXN2B, STRAP, VAV1, MAD2L2, STX5, IFITM2, FAM43B, STK24, ACVR2B, CTU1, MAGOHB, AGER, TUBA1C,
LCOR, ERCC4, CETN2, RPS6KA6, DYNLT1, BTBD2, ADK, PPP6C, USH1G, HSF4, PSME1, ZFYVE28, E2F8, PRIM2, PSMC2, NFE2L2, DENND5A, PDGFA, GRK3, JAK2, PHLDA3, RAB29, MAP3K21, TCOF1, LSM8,
CENPS, TPTE2, ARHGEF11, MRPL12, POP7, PPP4R1, DNAJC14, OVOL1, KCNK4, CENPB, ARPC1B, PSAT1, PPP2CB, SCUBE3, DERA, CELF3, EPHB2, TRAF4, DYNLT3, NEK8, CASP6, HOXA9, PUS1, NAP1L1, CDC14C,
STK3, PTRH2, HCN2, CRABP1, ARF1, GTSE1, CDKN2C, LMO4, RASSF6, CCNJL, CDK13, ZW10, ACP1, LGALS7, BRCA1, KRIT1, RBMY1E, EIF2AK2, RIT1, KCND2, DIXDC1, RPL22, ROS1, PSMC3IP, GTPBP4,
NSUN5, MRPS16, GNAI3, CEMIP2, KLF11, BUD23, DCAF7, TDRD1, GTF3C4, SLC24A3, CNOT8, IKBKG, SRPK2, GSTP1, MLKL, DNAJC27, PES1, FZD7, MARF1, RAB24, ANKLE1, UBD, MYC, DYRK4, LHX3,
FKBP4, RAB34, KCTD3, RPS3, GMNN, CNKSR3, RPA3, NTRK3, SEPTIN4, TRAPPC2B, STK32C, XRCC2, POLD3, WDR48, TNPO2, LRRFIP2, RAP1A, STIP1, USP1, DOK2, DYRK2, JUN, MRPL15, EGF, PPP4C,
VPS45, TICRR, MECOM, SKIC8, RAB6A, METTL21A, ULK1, SORBS3, LMTK3, CBFB, UBE2G1, SESN2, RAB30, ATP1B3, DDX3Y, TTF1, ATP5PB, MND1, RAE1, PARP1, TRMT6, ETS1, SHROOM3, HECTD4, YWHAZ,
PLEC, HCFC1, RPL3, LUZP1, PIM3, TIMM21, MRPL19, ACOT13, PRKCZ, KCNC4, NAA16, RIN2, PHKG2, MYO1C, SLC12A3, GNAS, KCTD11, ACTR8, VPS4B, DYNC1I2, EFL1, PRKCA, JRKL, EEF1AKMT2, PLK1,
HSPA9, GSC2, BAIAP2, SPDYA, PRKAB1, DIPK2A, STAT2, GRAP2, MYLK2, FAM135A, KLHL13, TRIB1, METAP2, MYLK4, DGCR8, CDC27, SPAG16, EIF2AK3, DUSP7, PRKD2, ATP6V0D1, ZFP42, KSR2, SRSF10, PRKCB,
ACAP1, SLC8B1, ING1, FRMD4A, AKR7A2, CDK15, POTEF, RMI1, ARFRP1, UBE2D3, AGPAT2, CYTH2, RAD17, GBF1, GTF3C3, SRSF2, PSMC3, MIS18A, PTEN, LHX4, SNU13, GIT2, KCND3, FYN, PREX1,
UGDH, PCGF6, UCP3, FLT3, FUS, TCF7L2, CAMK2G, GABPA, KAT2B, IGHV3-48, FAF1, UBQLN4, WRAP53, PSMD13, BCL2L12, MAT2B, HACE1, DUX4L4, TP53BP2, ARAP3, DSC1, COPB2, FGFR1, MSX1, MKX,
PTPRK, DCAF1, BRCA2, PNCK, DDX55, ARL1, ATP12A, VCAM1, FAF2, RPL13, SOCS4, PLEKHG6, COIL, LYN, PKDCC, GOT2, TFDP2, BMS1, IBTK, BLK, MDGA1, ANKRD24, SIN3A, PALD1, SPHK1,
MRPL46, ACTR2, GET4, NRARP, DSG1, COX11, NKD1, RPL14, PAX6, TRAF2, ALG1, ADCK2, SETDB1, SNRPF, ARAF, NKRF, ATG5, PSMB3, ERCC6L, FGD4, TOMM40L, FN3K, SYNCRIP, AARS1, POLDIP3,
EIPR1, ATP5MG, REXO5, STAC2, FNTA, DROSHA, DDX10, MRPL10, CFL1, CEP55, RPF1, KAT8, PSMA7, KPRP, AXIN1, CDT1, URI1, BABAM1, DNMT1, BIRC7, CHUK, OSMR, OSTF1, UAP1, TXNL4A,
TSSK6, EGR4, RBM23, MYLK3, F2R, ID2, GRN, SEPTIN12, NSFL1C, CELSR1, PPP2R2C, HOMEZ, PINK1, NRG1, WDR55, CMTR1, PLAA, CCL16, LHX1, CDKN1C, ERBB2, DNA2, PBX1, IPO4, NAA15,
KAT2A, SGK1, CCNA1, PPP1R9B, PSRC1, LPIN3, CHMP7, AK6, VPS29, STK32B, RSF1, IARS1, MDH2, CKB, GPSM2, DESI2, GRWD1, RAP2A, PPP1R8, KDM5A, SKA2, PCBP1, KIT, FGD3, RAP2C,
GTF2F2, PRKCG, ARHGEF5, KCTD12, HEATR3, HOMER3, RRP7A, DAPK2, NGF, LASP1, MAPK7, SSH1, CIAPIN1, CCNK, PRRC1, GNB3, SLC37A4, SPTBN1, FASN, PPIL4, PRKCI, DHFR, DSCC1, EIF5A, DNAJC11,
UCHL1, SUZ12, PTPN2, ACBD6, TMOD3, CCNH, TAF3, GRK6, BUB1B, PPP2R2A, LRP5, CHMP1A, APTX, MTBP, RNF168, CHD2, RPL18, ACVRL1, KCNN4, VEGFB, KAT5, ARHGEF16, RBM38, DLX6, MED20,
CAND1, GINS1, NEK2, EXOSC1, AZGP1, SLC12A2, ARPC5L, PYGO2, MAPK13, RMDN1, PDXK, UBE2Q2, DNAJA4, SBNO1, GSK3A, TAF4B, STK31, RAD50, ASB9, FBXO10, TRPM5, RPE, PRKAR2A, PITX1, PDE1B,
UBE2C, MRPL17, GPR50, SOS1, PARP2, RRAS2, CHPF, YWHAQ, SIK1, FAM111B, RAB21, KIAA1755, WDR82, MET, RASA2, SUPT6H, MAPK8IP2, LRRC58, MIXL1, ELOA, RANGAP1, UBE2T, UCHL3, JMJD6, ROCK1,
LRRK2, ANXA5, RBM14, BAG2, TCEA2, ARL4C, PRKAA1, MORC2, THG1L, SMC1B, RASEF, SPATA13, MOB3A, NUTF2, POP5, TRIM23, POLR3K, UBE2S, RPL24, PCID2, RPL30, NUP43, MOB3B, MAP3K13, CCNL2,
RBBP9, HMGN2, RAB7A, TENT4B, ARAP1, PLK3, AAMP, KALRN, PLAGL1, VSX1, SACK1D, EEF1A2, CDC25B, UBR1, STYXL1, SUMO2, CCNYL2, CENPE, GTF2B, NR5A2, PDZD11, RRN3, PARP10, ABHD17B, KARS1,
POP4, SMARCA5, PTCD3, TPCN2, SMAD3, RSKR, EPHA10, RPLP0, KIFC1, RAB6B, TTBK1, ARMC7, STK25, SARNP, PHKG1, UBFD1, PUF60, PAK5, MAPK1, SRMS, PIK3R3, RIOK3, SPAST, KCNK5, ARL5B,
BAP1, SMO, MAP3K14, H1-4, INSR, NOP2, RNF2, RPL36, TEAD1, GLYR1, CDK1, GSN, GRIN3B, FKBP8, HESX1, CD2BP2, ZBTB33, LLGL2, POU3F4, PLEKHG4B, CCNY, TOR2A, ARHGAP17, PRAG1, S100A4,
SMNDC1, SBK3, E2F3, NOX1, ZEB1, MAPK3, CSNK1E, UBE2B, SNX2, TOX4, AUP1, G3BP2, SPEG, CUL1, XRCC5, CIP2A, GTF2H4, RPS6KA3, CHAMP1, PIWIL3, RFC5, ISY1, RPL34, PPP2R3B, MOK,
SSRP1, BARD1, PLK4, MIF, PPP1R12A, EXOC3L1, ERI2, MIDEAS, BAG4, CCT6A, GSTT2B, SGO2, ARHGEF19, KCTD7, DDX39B, PSD3, USP22, RPL10A, CHORDC1, CPSF2, TTBK2, PIM1, APEX1, CDK6, RAB3C,
BRD4, HSPH1, TYK2, DSN1, GANAB, TRAPPC4, HNRNPU, SPECC1, PRKD3, PMS2, TERF1, CCNC, CAPZA1, FANCA, STX4, NSA2, CPNE6, HLX, NPM3, DDX18, ATRX, CAPZA2, SUV39H1, LRRK1, CASP4,
TSEN54, E2F1, ESPN, CUL9, RBM48, SH3GL3, CCNE2, RPRD1A, SMARCA1, GSTA3, DOK1, MUS81, NUP35, SMARCC1, STMN3, TGFB2, CXCL10, ACVR1C, DLX5, IRAK2, TAF6, TMX1, DARS1, CBX3, NEK5,
MAP2K5, QTRT2, STK4, NKX2-6, WEE2, TPM1, SFTPB, FXN, TBP, PLK5, DDR1, RBM27, GNAT2, NRM, CDC25C, SBK2, GPX8, TNFAIP1, TSC2, SNX5, RBL1, HNRNPD, RACK1, PA2G4, HOXB2,
DCLK3, THAP11, TLN1, VWA5B2, MAGOH, RAD51, PGAM5, BIRC5, RPL28, GNA14, HBB, TRMT5, MSH2, PPP2R1A, PITX2, RPL26, KCNT2, H1-2, LIN37, EIF2S3, CABLES1, FADD, CCT7, LRRC59, RRAGC,
ATP13A3, STAT1, ATP6V1B1, SRSF5, ANKRD65, GSPT1, CHAF1B, PLA2G6, EZH1, L3MBTL2, ACBD3, CEBPA, GLI3, PSMD7, RALGAPB, TNNI2, GPI, ETF1, PRIM1, TPI1, WDR38, RBMY1D, GDNF, ASCC1, GNA11,
CCNB3, LRPPRC, SNAPC4, EPHA7, HEATR1, CXXC1, CDH1, RADIL, AFAP1L2, SENP3, FBL, TMEM131, NCAPG, RAB5B, DYNC1H1, RAI14, FBXL6, MPHOSPH8, ALG2, MCTS1, AGGF1, YKT6, FGFR4, MYO16, TRIB2,
ANXA2, SRSF11, BMP2K, EPHA3, CCN3, RAB17, FBXO8, APEX2, SRD5A3, GEMIN6, BOLA3, PARD6B, SNRNP40, ANKRD52, KCNK18, RALBP1, RORA, SCARF2, DCPS, BCORL1, REM1, RTEL1, HPRT1, G3BP1, RAB3A,
HNRNPC, FKBP1B, MIDN, TEX14, MYH10, SMARCC2, ASF1B, HMGB1, STAMBP, CDC42BPA, HIPK2, RCOR2, ZSCAN20, NAA25, PHB2, CLK2, APBB1, CDK5R2, CCDC33, CHCHD4, SKA3, PPAN, AURKC, CYRIB, ERMP1,
LMNB2, TRPV5, CSTF1, LHX5, TECR, RNF146, ARHGEF15, SHKBP1, ELAVL1, ANKAR, POGLUT3, ARL5A, DCLRE1B, TSLIG1, RFX5, GLRX3, NSD2, TOE1, FAM135B, MAPK12, RAB39A, RASD1, PLA2G4A, TUBG2, MAST1,
ANLN, ICMT, WNK3, TNKS, RBX1, AKAP17A, DRGX, MRPL22, PPWD1, IKZF1, PDGFRA, MERTK, RPS16, RASSF1, ORC1, UGP2, PRKCD, CAB39, DPP9, AGRN, CHTF18, AATF, UTP4, CORO1B, ZMYND19,
CALB1, VAV2, ING5, CDK10, TEC, RAG1, TRIM8, STOML2, ESR2, RAP1B, RARA, SMG5, RDX, SIRT6, CMSS1, PPFIA2, RFC4, RHOT1, ANKRD13A, MAU2, ULK4, RPS8, PEA15, POGLUT2, ZDHHC13,
TRAPPC3, HDAC2, ABHD1, CELF1, PSMA1, SBDS, CLEC11A, UBE2R2, ABCF1, HBP1, ARHGEF40, MRPS18B, CBX4, SBF1, UPF1, RASSF9, ALYREF, HMGB3, ARID1A, FRMD1, ASB12, MRPL1, GLI1, RET, NAA50,
ANXA1, CASP3, PDE6C, PSMA6, KCNJ16, PSME3, PFN1, KCTD18, HIPK4, BAIAP2L1, PSMD12, TMED10, RHOJ, SERPINB9, PSMG2, CTPS1, AIMP2, RAB9A, YRDC, DMPK, RAB14, LHX6, USP9X, CDC14B, CIT,
RPL37, RGL2, FTSJ1, TGS1, ARL2, SRGAP3, PTK6, CAMK4, CPSF7, CDKN1B, ESR1, CLIC1, PRRX1, XRCC6, HHEX, USP12, GDI1, PTPRA, UROS, RBM39, RANBP2, HEXA, MPRIP, MBD4, CCNYL3,
DDX5, NASP, GIT1, IGHMBP2, ZNF638, PML, EP300, CSF1, CHD6, APOO, FPGS, TTC1, BMP4, EIF2S2, MKNK2, SMPD3, PDCD11, ABTB2, MCM6, PRPF31, IRS1, GPN3, NFKBIA, RFC2, PRDM9,
RPEL1, NCAPH, REV1, ETNK1, EIF4E, HOXD3, KHDRBS1, NXT2, RAD21, THBS1, SARS1, SACS, GLS2, DDX11, ADAM9, MAD2L1, CDK8, RAB26, CCNP, NEK4, MAP4K4, CDX1, ASS1, RCOR3, SNX3,
ELMO1, OAZ2, OBI1, ST13, KCTD13, RPL12, H2AC4, ADGRG2, CHRNA5, BIN3, NEDD8, TKT, TUBB, MYO1B, PDE3A, TRIM11, RPS19, RAB8A, CCT2, ZFR, PASK, CSNK1A1, SRRM1, KBTBD2, TWF1,
ACKR4, GSTCD, GAB2, DCLRE1A, RPS9, EEF2, MGME1, PIWIL2, AP3M1, EIF3C, DDX52, HP1BP3, TNNI3, YARS1, MAP2K1, AGAP4, HMBS, RRAS, FKBP6, CABLES2, RAB20, CCNI, KCNIP2, SOCS2, TSSK1B,
POU6F1, RBBP8, UQCRC1, SLC12A8, RPL27, CAPRIN1, CHMP1B, TOMM34, DIRAS3, VHL, ZNF644, DAPK3, NCK2, ARHGEF10, SLC24A2, EPHA5, KNL1, PRUNE2, STYX, SNX6, EMG1, CFAP43, BIRC6, ANKS4B, PPAT,
ISL1, ZSCAN32, EIF2B4, SNRPA, RPL31, PNN, TIAM1, IQGAP2, ARHGEF7, HOXD12, B3GAT3, MAST2, CASP8AP2, CER1, MPHOSPH9, STK35, BAIAP2L2, BMI1, ABI2, RNF145, VRK2, GINS2, SLC24A4, PRKCE, TMEM14C,
RNF126, ARL8A, PIF1, FARSA, RNASEH1, ZMYND11, RIOK2, DAG1, PPARD, SAE1, USP44, MFAP3, BLTP3B, CUL4A, KIF22, HMG20B, CAMKK1, NRBP2, AGAP11, SNRPE, PAK1IP1, SMC4, ATP6V0A4, WNK2, RPS6KB2,
PLEKHG1, EPHA8, POLE3, SIRT7, MMS19, PPP1R2, DMTF1, SLC25A4, GPS1, ACOT7, MTAP, LYZ, TRIM21, INTS13, LEF1, RAD23A, EIF2AK1, GGNBP1, PYGO1, PSMA2, FBXO42, RNF26, UTP23, SP6, PPP1CB,
ARIH2, POMGNT1, EZR, DSP, DNAI2, MRPS12, PHLDB3, CD276, CCT5, ARHGAP29, PHF5A, DHODH, DAPP1, TESK2, DZANK1, IL3, PRDX4, KPNA1, NUP50, MAP3K6, TRMT11, PAK2, MGMT, CSF1R, BCAN,
DYRK1A, HLCS, XRCC4, SOX5, XPO4, LPCAT2, COA6, MAP4K5, BARX2, PHGDH, SUB1, MYOD1, HDX, GAK, PLEKHG2, KLHDC4, ATAD5, MUL1, ANKRD33B, IQSEC3, MIER1, PDPK2P, LIG4, IGHV1-46, CHEK1,
GOLGA2, PPP2R5D, DR1, MTA1, SOX8, TXN, AAK1, ARX, PMPCA, CDC42BPB, RHOQ, NFX1, DTL, NUDT21, CDC6, UBE2A, RPS28, NUAK1, RTKN2, TBL3, HNRNPAB, RRP12, RNASEH2A, KCTD21, ARHGEF6,
H2AX, GCLC, PCED1A, EPRS1, ABT1, SNRPN, L3MBTL1, POU3F1, KIF11, DIRAS2, SKA1, NONO, ZHX2, E2F5, RPS11, USP16, BZW1, MCM10, AR, RNF8, PHIP, KCTD14, CDK18, HNRNPF, SAP30L,
SNRPA1, SHMT1, METTL16
